Gene list: inner ear
Species: Homo sapiens
Database: Harmonizome dataset TISSUES Text-mining Tissue Protein Expression Evidence Scores
Description: The essential organ of hearing and equilibrium that is located in the temporal bone, is innervated by the auditory nerve, and includes the vestibule, the semicircular canals, and the cochlea. (BRENDA Tissue and Enzyme Source Ontology, BTO_0000630)
Set type: tissue
Association: protein-tissue associations from automated text-mining of biomedical literature
Measurement: association by text-mining

Genes (1328):
GJB2, MYO7A, CDH23, SLC26A4, ATOH1, PCDH15, POU4F3, OTOF, COCH, KCNQ4, SLC26A5, USH1C, MYO15A, WHRN, TMC1, MYO6, TECTB, NTF3, BDNF, ESPN, GJB6, KCNE1, KCNJ10, CRLF1, TMC2,
KCNQ1, BSND, ATP2B2, MYO1C, CLRN1, POU3F4, TECTA, FOXI1, NOX3, PAX2, PJVK, TMPRSS3, TMIE, VANGL2, NOTCH1, DNAH8, PTPRQ, OTOP1, EYA1, HHLA1, OTOG, CHD7, STRC, STRCP1, USH2A,
OTOS, SLC12A2, MYO1E, KCNMA1, MYH14, PLS1, NEUROG1, CHRNA9, CLCNKB, GRXCR1, RPS19, CALB2, CLDN14, MCOLN3, BARHL1, HMX3, OTOL1, GJB3, GSDME, BMP4, FGF10, HES5, CALB1, FBXO2, FGF3,
CASP3, ATP6V1B1, CHRNA4, USH1G, CALM3, CALM2, OCM2, CALM1, UBIAD1, PDSS1, JAG1, SOX10, CLCNKA, NEUROD1, P2RX2, OTX1, MYO3A, OTOP2, CHAT, GDNF, COL11A2, OTOP3, OSCAR, DLX5, OTOR,
DNTT, SIX1, GBX2, CTBP2, TMPRSS4, OCM, ADGRV1, SLC17A8, SOX2, TRIOBP, ACHE, PVALB, COL11A2P1, PTPRR, NF2, ATP6V0A4, SYP, GFI1, KCNE3, CHRNA10, MYH15, CALCA, OTOA, HMX2, TRPV4,
PDZD7, EYA4, EPHB3, TPRN, GRIA4, IGLL5, HOXA1, JUN, NGF, COL4A5, FGF1, AQP2, EPHA4, SOD2, SLITRK6, SLC44A2, CEACAM16, SLC25A16, ACP3, POU4F1, FGF8, FOS, LFNG, ACTG1, JAG2,
NDP, OTX2, LOXHD1, VEZT, GJB4, GATA3, TRPA1, ATP6AP1, PCNX3, HMX1, CABP4, AQP4, BLOC1S6, SMPX, HSPA4, DLL1, LHFPL5, TBC1D24, ENTPD5, STT3A, ELMOD1, MYO1F, MARCHF7, CRYM, MYH9,
AQP5, FOXG1, NTF4, MIR183, FGFR3, GLB1, WDR1, CLDN9, MITF, FUT2, MAPK8, SLC1A3, POU4F2, CEMIP, SLC12A1, AQP6, FOXI2, PATE1, SFTPC, PCDH11Y, NTN1, RDX, MYO7B, PCDH11X, SHH,
FCHSD1, ZAN, CAPN1, FSCN1, FTL, MIR96, NGFR, CELSR1, LRIG3, CLIC5, CSN3, HCN1, PGRMC1, NOXO1, PAX3, FTH1, TBX1, MSRB3, CASP9, SYBU, TAC1, GRXCR2, A1BG, ELMOD2, ENDOG,
NES, SCNN1A, MGAM, THRB, PAX8, ACTB, AQP1, MPZ, FGF2, ATP2B1, DNAJC5B, IGF1, ISL1, EFNB2, HSPA4L, FZD3, HEY2, DLX3, FZD6, PHTF1, FXYD6, SLC12A7, MSX1, SDF4, FGFR1,
PDYN, NR3C1, GRIA1, COL4A3, AQP3, SLC4A11, TYR, ARTN, FGF20, AAAS, CPXM2, COL9A1, PTK7, EIF4G2, BSN, FGFR2, MNX1, AQP7, KCNQ5, PRICKLE2, GPX1, EPHB2, EPS8, TXNRD2, WFS1,
DLX6, COL11A1, GPX4, DIAPH3, SLC17A7, ILDR1, FZD4, CYP26C1, ELP1, CABP2, TRPV1, GPX5, AVP, NOG, DACH1, SHC4, CBLN1, RYK, KCNK6, GAD2, TWF2, COL4A4, FGF19, TRPV5, GJA1,
PRDM7, TMC3, CDKN1B, TSPEAR, DECR1, EPB41, NOS3, AIFM1, ELMOD3, SOX21, CIB2, CACNA1D, BAX, KNCN, PHEX, LHFPL3, DNER, VANGL1, ALB, TRPC3, COL9A3, TH, FN1, TRIM37, HPN,
TGFB1, RIMBP2, PROX1, CCDC50, PDZK1IP1, GUCY2C, NOXA1, MECOM, NPR1, FSCN2, DVL2, CLDN11, KCNQ2, EFNA2, PRPS1, CAT, KLF10, MISP, MYO1B, DHX29, EDNRB, GLS, ASIC2, AMER1, KCNJ16,
ANK1, ZIC1, MYLK, INS, HCN4, DNM2, MARVELD2, KCNA10, NEDD4L, HCN2, SLC26A6, LMX1A, TRPV6, VAMP1, CASP8, ALYREF, FGF16, NR2F1, SYT2, KCNE5, NID1, SLC26A7, DONSON, EZR, ENO2,
GAP43, GRIN2A, AKT1, SLC7A14, CNOT12, WNT8A, GLS2, SRRM4, SOX9, CD79A, CHST15, NCOA1, FRY, PTCH1, TFB1M, AP1B1, SKP1, PRKAR1A, MAP2, EMILIN2, OSBPL6, NEFL, KPTN, HEY1, CATSPER2,
P2RY2, NPS, LRP2, KCNK1, TNFRSF1B, NPPA, FZD1, SGK1, RAB8B, HMOX1, CYP26A1, EFS, EYA2, NARS1, PLBD1, PFN4, SHC2, CDH1, EPHB1, S1PR2, NOB1, HSF1, TNC, AMER3, LRATD1,
DBH, SLC25A14, KCNA1, DNAAF1, PSAP, SOX3, NOS1, ATP2B3, TJP1, SUN1, SYN1, TNFRSF11B, SCN8A, SLC26A2, TIMM8A, GSC, PLS3, EMG1, METRN, KCNQ3, SLC2A5, FLT1, ENTPD2, ALPP, EML2,
TMEM126A, KIF9, EMILIN1, XPA, SYT1, NRTN, SPTBN5, KCNMB1, PANX2, TPM1, GRIN2B, CNTF, NEFH, DICER1, MYO1H, DUOX2, ALPG, ALPL, PFN2, CAST, WNT3A, CLMP, PFN1, EPS8L2, NPTXR,
KCNA2, RBPJ, HMG20B, ARSG, ANKRD22, ARHGAP12, KIFBP, BLOC1S5, HIF1A, KCNC1, ZNF239, ZNF233, EFNB1, DUOX1, WIPF2, COL2A1, XPC, AVPR2, ERGIC2, NEFM, PPEF2, TUBA1A, PROK2, RPL38, TMPRSS5,
FRZB, SOX8, COL4A1, SLC7A5, ATG4B, NOX1, TBL1X, CACNA1A, PSPN, CDHR2, HOXB1, MKS1, PRICKLE1, SLC12A6, SFTPB, KCNAB1, TGFB3, ARL2, GSTT4, NOTCH3, COL4A6, GSTT1, PITPNM1, CARD16, PANX1,
ALG10B, PRKCH, UBE3B, SLC26A9, CNGA4, TBX18, ABR, DTNA, HASPIN, EFNB3, MCOLN2, P2RX4, ZNF664, S100A6, UCN, ARL5B, WFIKKN1, ADCY2, ESR1, CDC42, ODC1, CDKN1C, ARFGAP3, GLUL, TRPV2,
ANO8, BMP2, GFAP, TP53, CDH2, MYO3B, MSN, LMOD1, EIF2AK3, MYH1, CDKN2D, PCNA, FIGNL1, SAT1, PCDH1, MACROD2, PACSIN1, TBL1Y, GSTM1, SLC25A25, KCNJ12, FZD7, WNT7A, CELSR2, BCL2L1,
KCNE2, DCT, P2RY6, LAMA3, NTS, LHX3, NOTCH4, XIAP, CA2, P2RX1, ITGA8, POLG, OPA1, LGR5, DES, CIDEB, PITPNM3, CRCP, EDN3, TNF, MMRN1, COQ6, NKX2-1, GSR, GLI3,
PITPNM2, SCAND2P, VSX1, CAPNS1, RYR1, ANOS1, DVL1, CHRNA1, LRRC4C, AGPS, TIMM8B, PTPRJ, WNT9A, TOB1, GAPDH, ASIC1, TTYH1, RPIA, FGFR4, SLC12A4, SOX13, SLC25A27, CRABP1, NCS1, SIPA1,
RASGEF1A, TBK1, PANX3, CARD6, TSPO, IARS1, S100A1, ID1, TUB, SMAD5, TRPC7, ZNF185, CACNG2, SCRIB, MAP1B, CDH7, GATA2, DNAJC5, GPX6, HOPX, AGO2, MAPT, TF, MAP4, UBR1,
SLC31A2, PCDH8, PSIP1, HOXA2, LGI2, CRP, KRT24, CDH4, MRS2, CELSR3, RAC3, EVI5, SCN10A, CEMIP2, EDN1, ADAM23, RAC1, RASGEF1B, TG, CACNA1F, SIX4, TEKT2, ESR2, EPHA7, PEX5L,
TGOLN2, GPSM2, MYCL, G6PC1, CFD, SEMA3E, ADAM9, CYBA, PKD2L1, NPTX2, MBTPS1, PTGDS, THRA, MAPRE2, EPB41L1, SKA1, NUMB, IFT140, IFT52, CHRNG, RERE, CDH19, MAPK14, ICAM1, CDH20,
SMO, PTPRD, TFF3, CABP5, RHO, CDHR1, ATP8B1, GSTA4, CECR2, NLRP2, FGD1, POMC, SPP1, PENK, KIF3C, ATP12A, ESRRB, MRI1, NHERF2, ATP4A, SYT4, APCDD1, HINT2, TBCE, MAFB,
CHD1L, GJC2, TRIM71, ADCY9, PRKG1, NINL, NPPC, RIPOR2, KRT18, RAB15, ECI1, NR3C2, PAK5, GFI1B, PEX19, SSTR1, PKD1L3, LRIG2, LSS, SGK3, BEAN1, ANXA5, BCLAF1, CFTR, PRMT8,
SNN, DUX4L4, DUX4L9, WNT5A, ATP8A2, MBP, ID3, P2RX7, DFFB, VASP, PCDH18, SLC26A3, LRRTM1, GRIK1, CNGA3, CASP6, UNC45A, NECTIN1, SEMA6A, PDCD5, ATP1A4, RARS1, ALDH1A3, PCLAF, GSTA3,
IFT172, LGALS3BP, FZD9, ITGA2, COL3A1, CREB1, SOBP, FGF5, KCTD5, CPLX3, IL1B, PTGES3, LRIG1, RFC2, ATP2B4, GSN, P2RX3, CHGA, ERBB4, SLC16A7, SPRY3, MYH10, SLC12A3, CAMK2B, HSD11B2,
KCTD12, UNC5C, GRM7, BTD, PDE9A, CNGA2, LIG3, BTG3, BMP7, EDNRA, CASP14, NEDD4, CALCB, LRP5, TRPM1, ADCYAP1, PXK, HOXB2, SCN3A, MACF1, EHD4, HPCA, HOXB5, VAMP2, RGS9BP,
KCNA5, ADAM22, MBD1, BCHE, HAND2, PYCR1, CGN, RPS7, SLC4A1, LMX1B, NCBP1, PTPN12, SYNJ2, ARHGEF11, ATP1B2, ATP11A, TRPC5, DUSP9, TSPAN12, ANO3, NGEF, SIK3, LMO4, MAP3K9, CARD10,
TRPM4, PDE6C, PSMC3IP, NLRP4, GCLC, SHROOM2, ADAM28, CRIP2, RIMS2, SPTB, S100A5, OLFM1, HES6, MBNL2, NPR3, BTAF1, ST3GAL5, CAPRIN1, CIB1, ARHGAP17, WNT11, RIC3, FKBP8, PEF1, SLC16A6,
NRARP, SCN11A, PTGFR, NSF, SPNS2, CYTH1, DDR1, TSPAN1, SLC8A2, TAP1, DLG3, CAMK2G, SAA1, GSDMA, CSMD1, EHD2, EFNA3, PDGFB, KCNN2, MAP1S, CNGB1, FAT3, ZNF222, PLEKHG4, KIF3A,
NMRK2, FZD2, IFT57, FCHSD2, PROKR2, SLC4A7, DST, UNC45B, SLC22A2, MED13, SEMA6B, CLDN12, TAOK1, HES7, METTL13, PARD6B, KCNA6, DDOST, ENOX1, CCDC62, TSPAN16, DNM3, RGS18, CEBPG, CRB3,
PSMA3, CASK, ODF2, PRDX3, RBP1, CPLX1, AXIN2, LMO3, CAPN2, GNB5, UBE2K, SNCB, SLC2A1, GJC3, PLCB1, NT5E, KRT86, CYS1, ARHGEF1, CYP26B1, SIRT4, PROS2P, CLASP2, LYZ, CEP104,
RND1, DDO, AGAP2, ATP8A1, KRT17, EPHA6, RBBP8, CLGN, P2RY1, GRIA2, BET1, COBL, GPR139, S100A3, FGF18, TRADD, GTF2IRD1, FASLG, OR4F29, NOP2, PDE8A, ATP1A1, ALDH1A2, KCNB1, RSPO2,
ESYT1, PCDH17, ARSA, SEMA6D, SSTR2, IRF6, TJP2, PCDH7, PCDH9, DSC1, MDK, SORT1, OPRK1, ACER3, SCNN1G, SLC44A1, PLCE1, SCGB1A1, HDAC2, MAP3K13, GYG1, NTSR1, MPP3, KLK3, INPP5A,
FZR1, CACNA1H, HSPA1A, SLC19A2, PDLIM1, MEOX2, PRL, ERG, SRRM2, ALDH18A1, BMP8A, DACH2, KCNK4, SPRY4, PNPT1, ANO6, PDE1C, KCNK10, MAP4K4, PDGFA, MRAP, FSTL1, HCN3, RIPK3, TGFBR3,
SLC9A9, UBE2S, RER1, SMAD6, OR10R2, C1QB, SLCO1C1, SHB, LRSAM1, PLCD1, RAB3B, RBX1, KCNC2, FOXF1, MAP3K12, WNT2B, DSTN, CTNS, MAP3K11, SMAD9, EPHA5, PRSS21, COQ9, ASIC3, LAX1,
TGFBR2, MGAT4C, DDX1, SLC9A6, ELL, TSHB, TWIST2, SFTPD, PLAT, NDUFB11, SMAD4, HINT1, REN, ANGPT1, KL, KCNJ14, RET, ECE1, S1PR5, FGF9, NBAS, CUBN, BMPR1B, DDX24, ERBB3,
GRHL2, PYCARD, MMP16, SIX6, HMOX2, GTF2I, LAMC2, RAB11B, LHX4, FAM3C, MMP9, REG1A, TNS2, ESCO2, RYR3, EPHA1, PLLP, ALG11, GRM1, ELN, MCOLN1, STARD13, FRMD7, DEFB1, PKHD1,
HNF4A, CYLD, PDE10A, IL1R2, LTF, SRY, ELANE, MPIG6B, S100G, CASP7, KCNJ9, MEF2D, PGC, MEIS2, BCL2, TRPC4, RDH10, ARNT2, ERC1, PCLO, SZRD1, INTS11, ATM, LMO1, CLDN3,
RIMS1, SARS1, SULT4A1, PPY, FBXO17, UNC5B, A4GALT, C4A, CSK, KRT19, SYT7, FAT4, MED12, TSHR, VAPA, CNMD, EEF1A1P6, BDP1, CD84, NQO2, TES, AGR2, SLC38A1, GAS2, UNC13B,
SIM1, ERF, TOMM20, SLC25A20, MVD, LONP1, KCNJ4, DGAT2L6, SETD2, TRPM8, EPOR, LIM2, CLDN18, DLX1, SLC31A1, CHD4, IMMT, ELF3, GDF5, EHD1, SALL1, FGA, AMHR2, EEF1A1, ARAF,
OCLN, PPAN, WNK4, FLG, AK2, ENTPD8, SNAI2, GRM8, SSTR5, KCNK2, PEG10, PIK3R1, RICTOR, NHERF1, KCNJ5, RIPK1, ANTXR2, SETD1A, CCN2, SLC38A2, WNK1, RCVRN, HEXD, MEIS1, KLHL2,
DCLK1, LSR, HP, MT1A, SNAI1, SLC18A3, PRDM16, GLI1, ATP2A3, CLEC2A, HEYL, HPR, DSC3, ID4, ACAN, RPL13A, POLDIP3, TLK2, GFRA1, ARF1, GLI2, BIN1, TAB1, IGBP1, CTSL,
HES1, GALP, ADRB1, KCNJ3, HBEGF, ARNT, CAMK4, TRPV3, MCL1, PLP1, SLC1A1, SHF, SPTBN1, PHF12, SDHA, GREM2, GRIA3, KIF17, TPH1, APOD, KIF3B, OR10T2, S1PR3, SPAG6, POSTN,
SPRY1, KARS1, TGFBR1, NCOR1, HAT1, LAMB2, MMP2, BHMT, TRPC1, SYPL1, DNAI1, HSD17B2, UBC, USP9X, POU1F1, TPSG1, HYLS1, CAMLG, H2AX, FMN1, LMO2, GRIP1, SNCG, RARG, TRIM33,
SQLE, KLF7, RPS27A, SCNN1B, DLG1, ATP2A2, APPL1, S100A4, TNFRSF1A, SELENOM, SOX5, KCNJ8, ALDH1A1, SIRT6, TMEM11, MAPKAPK2, MYC, BBS4, RB1, TMPRSS15, MYO5A, SIGLEC10, ACOT7, CACNA1G, SEC24B,
MON1A, SDSL, PRTN3, DIO3, PAX5, CLDN7, FHL1, PPP1R12A, GPANK1, DHCR7, PODN, ETFA, DLK1, UGDH, CENPV, SMARCC2, CLCN5, SYNJ1, DIO2, SSTR3, ZEB2, BTC, MBNL1, EPB41L2, UBB,
HAND1, GNAT2, SNX9
